H3K27me3_MCF-7_hg19_1
Homo sapiens, Harmonizome dataset ENCODE Transcription Factor Binding Site Profiles

Set type: transcription factor binding site profile
Association: gene-transcription factor binding site profile associations by binding of transcription factor near transcription start site of gene in cell line
Measurement: transcription factor DNA-binding by ChIP-seq

Genes (856):
AASS, ABCA6, ABCA8, ABCA9, ABCC4, ABRA, ACADL, ACHE, ACOXL, ACSL4, ACVR1C, ACY3, ADAMTS1, ADAMTS18, ADAMTS6, ADAMTS8, ADAMTS9, ADAMTS9-AS2, ADARB2, ADGRB3, ADGRG7, ADGRL2, ADORA1, ADRA1B, ADRB2,
AFF2, AGTR1, AK5, ALDH1A1, ALDOB, ALOX5, AMPH, ANGPT1, ANKRD18DP, ANKRD19P, ANKRD29, ANKRD30BL, ANKS6, ANKUB1, ANO2, ANOS1, ANTXR1, APOB, ARHGAP15, ARHGAP26, ARHGAP5, ARHGAP5-AS1, ARHGEF40, ARHGEF6, ARID3B,
ARRB1, ASB4, ASCL1, ASIC1, ATOH8, ATP6V1C2, ATP6V1G3, ATXN7L1, AUTS2, AXIN2, B3GNT6, B4GALNT2, B4GALNT3, BAALC, BAALC-AS2, BATF3, BCL11A, BCL2, BDKRB1, BDNF, BET1, BHLHE41, BMAL1, BMP6, BMPR1B,
BNC2, BPIFA4P, BRI3, BRINP1, BRINP2, BRINP3, BSPH1, BTC, BTLA, C14orf132, C1orf116, C1QTNF2, C2CD2, C3orf36, C3orf70, C8orf34, CACNA2D1, CACNA2D2, CACNB4, CACNG2, CACNG3, CADM2, CALB1, CALD1, CAMK4,
CAPN14, CASC15, CBX3P2, CCBE1, CCDC181, CCDC198, CCDC3, CCDC71L, CCDC82, CCN2, CCNO, CD69, CDC20B, CDC27, CDH10, CDH13, CDH26, CDX2, CEACAM22P, CEACAM6, CENPV, CFAP65, CH25H, CHGB, CHN2,
CHP2, CHRNA2, CHST11, CHST4, CHST8, CHSY3, CLDN1, CLDN16, CLEC12B, CLRN2, CLTCL1, CLUL1, CNR1, CNTFR, CNTLN, CNTN5, COL12A1, COL19A1, COL1A1, COL8A1, COL9A1, COLCA1, COLEC12, CPED1, CPLX2,
CPLX3, CPVL, CR2, CRB1, CREB3L1, CRISPLD1, CRISPLD2, CSF1, CSMD3, CSNK1A1L, CSRP2, CTTNBP2, CUBN, CUX2, CXADR, CXCR4, CYBRD1, CYP11B1, CYP19A1, CYP24A1, CYP3A43, CYTH3, CYTIP, DAB2, DACH2,
DACT1, DAPK1, DCLK2, DCN, DEFB118, DEFB119, DENND11, DEUP1, DKK2, DLX5, DLX6-AS1, DMBT1, DNAH11, DOCK11, DOCK3, DOK5, DSCR10, DYRK3, EDAR, EDARADD, EDIL3, EGFEM1P, EGFLAM, EGFR, EGLN3,
EGOT, EHF, EMX1, EPHA3, EPHA4, EPHB6, EPYC, ESM1, ETV1, ETV4, ETV5, EVX1, EVX2, EYA1, F13A1, F5, F7, FAM131B, FAM135A, FAM13C, FAM162B, FAM181B, FAM20A, FBXL7, FGF5,
FGF9, FLJ36000, FLRT2, FLT3, FMO1, FN1, FNDC4, FOXC1, FOXI3, FOXN3, FOXN4, FOXP2, FOXP4, FST, FSTL4, FXYD2, FYN, GAB3, GABRR3, GADL1, GALNT12, GALNT9, GAPT, GBX1, GCKR,
GCSAML, GDNF, GDPD5, GEM, GGTA1P, GJA1, GJC3, GJD2, GLDN, GNAI1, GOLM1, GPC5, GPNMB, GPR101, GPR158, GPR162, GPR63, GRB10, GRHL3, GRIA1, GRIA2, GRID2, GRK5, GRM3, GRM8,
GSX1, GUCY1A1, GUCY2EP, HAPLN2, HAS2, HAS2-AS1, HDAC9, HECW1, HEG1, HEMGN, HERC5, HERC6, HES7, HEY1, HGF, HMGA2, HMGCS2, HOTAIRM1, HOXA1, HOXB3, HOXB4, HOXB9, HP, HPGD, HRK,
HRNR, HTR1B, HTR2A, HTR5A, HYCC1, IFNA14, IFNGR1, IGF2BP3, IGFBP3, IGFBP7, IGFL1, IGFL4, IGSF21, IHH, IL10RA, IL12B, IL17A, IL18RAP, IL26, IL6, IL6ST, IL7, ILDR2, INSM2, INSYN2B,
IRF8, IRS4, ISM1, ITGA1, ITGA11, ITM2C, ITPRIPL1, ITPRIPL2, JRKL, KANSL1L, KCNB2, KCNC4, KCND2, KCND3, KCNE4, KCNG1, KCNH5, KCNJ2, KCNJ9, KCNK2, KCNMA1, KCNMB2, KCNMB4, KCNN1, KCNN2,
KCNQ3, KCNQ5, KERA, KHDRBS3, KIF26B, KIF2B, KIR3DX1, KIRREL3, KLF7, KLHL2, KLHL35, KLK14, KLK2, KLK3, KLK4, KRT1, KRT4, KRT72, KRTAP9-3, LAMB1, LBH, LEF1, LGALS13, LGI3, LGR5,
LGR6, LHFPL3, LHFPL6, LHX4, LHX6, LILRA1, LILRA5, LIMCH1, LINC00173, LINC00323, LINC00327, LINC00520, LINC01551, LINC02693, LINC02872, LINC03103, LINGO1, LIPG, LOC100129083, LOC100133461, LOC100192426, LOC100505478, LOC100506178, LOC100507091, LOC145837,
LOC153910, LOC283070, LOC284578, LOC284648, LOC285626, LOC285627, LOC286189, LOC401463, LONRF3, LPAR1, LPO, LRATD1, LRFN5, LRP12, LRP2, LRP4, LRRC15, LRRC72, LRRK2, LRRN2, LUZP2, LYN, LYSMD2, MACF1, MAF,
MAK, MAP6, MAPK4, MAPRE2, MARCHF11, MARCKS, MARK1, MAST4, MBIP, MC3R, MCIDAS, MCTP1, MDFIC, MEOX2, MFSD6, MINAR1, MINDY3, MIR1203, MIR1258, MIR125B1, MIR1289-2, MIR139, MIR1915, MIR1915HG, MIR3131,
MIR31HG, MIR326, MIR3610, MIR3660, MIR3685, MIR3714, MIR424, MIR4265, MIR4291, MIR4508, MIR4533, MIR4708, MIR4787, MIR503, MIR504, MIR548A2, MIR548W, MIR646HG, MMD, MMP1, MMP16, MMS22L, MOS, MOXD1, MPP1,
MS4A13, MS4A2, MS4A3, MS4A7, MSI1, MSL3B, MSX2P1, MTLN, MTMR6, MYH1, MYO10, MYO5A, MYRIP, MYT1, NACA2, NAV1, NCMAP, NCR3LG1, NDRG1, NECTIN3, NEURL1, NEUROD1, NEUROD4, NEUROD6, NEUROG2,
NFATC2, NHLH2, NIBAN1, NIN, NKAIN2, NKAIN3, NLGN1, NLRP9, NOG, NOL4, NOS1, NOVA1, NPAS3, NPFFR2, NPL, NPTX2, NR2F1, NR3C2, NREP, NRG2, NRP2, NRXN3, NT5E, NTN4, NTNG1,
NTRK2, NXPE1, NXPH1, NXPH4, ONECUT2, OOSP2, OPCML, OR14I1, OR1B1, OR1J1, OR1J2, OR1J4, OR1L1, OR1L3, OR1N1, OR2B11, OR2K2, OR2W5, OR4C3, OR4D1, OR4D2, OR4K1, OR4K5, OR6C70, OR7A17,
OTULINL, OTX2-AS1, OXGR1, OXR1, OXTR, P2RY1, P4HA3, PAK6-AS1, PALLD, PALS2, PAPPA, PAQR9, PARM1, PAX4, PCDH10, PCDH17, PCSK1, PDE1B, PDE4DIP, PDE8B, PDZRN4, PEG10, PELI2, PELO, PEPD,
PEX5L, PGF, PID1, PIP, PKD1L1, PLA2G4A, PLCG2, PLCL1, PLPPR1, PLXNA2, PLXNA4, PLXNC1, PMP22, PNOC, PODXL, POU6F2, PPFIA2, PPM1E, PPP1R14C, PPP1R17, PPP1R9A, PPP3R2, PPP4R4, PRDM1, PRELP,
PREX2, PRICKLE1, PRKAA2, PRKAR2B, PRKCA, PRKCG, PRKCQ, PRKD1, PRKG1, PROKR1, PRR16, PRRT4, PRSS12, PRSS16, PRUNE2, PSD2, PSD3, PTCHD4, PTENP1, PTGER2, PTGFR, PTGS1, PTGS2, PTN, PTPRB,
PTPRD, PURG, PVALB, QDPR, RAB37, RAB3C, RAD21, RAD21-AS1, RAD21L1, RAD51AP2, RADX, RAI14, RAI2, RALYL, RARB, RASEF, RASSF9, RBM20, RCAN2, RCN1, RCSD1, RELN, RFLNA, RFPL4A, RFX6,
RGMA, RGS13, RGS16, RGS2, RGS4, RGS6, RGS9, RHOJ, RILPL2, RIMS1, RIPOR2, RNASE11, RNASE12, RNASE2CP, RNASE3, RNF145, RNF182, ROBO2, ROCK1P1, ROPN1, ROPN1B, ROR1, RPL23P8, RPRM, RPSAP52,
RPTN, RRBP1, RSAD2, RSPO2, RSPO3, RTN1, RXRG, S100A8, SBSPON, SCG3, SCGB1D1, SCGB3A2, SCIN, SCML1, SCML2, SCN9A, SCNN1B, SCNN1G, SEMA6A, SEMG1, SEPTIN10, SEPTIN6, SERPINA11, SERPINE2, SERTAD2,
SEZ6L, SFMBT2, SFRP2, SGCE, SGPP1, SH3GL3, SHE, SHH, SHOX2, SIGLEC6, SKAP1, SLC17A7, SLC1A1, SLC1A3, SLC24A4, SLC25A48, SLC26A9, SLC27A2, SLC27A6, SLC30A3, SLC35D4, SLC35F1, SLC36A2, SLC37A3, SLC45A4,
SLC46A2, SLC4A4, SLC5A8, SLC60A1, SLC7A8, SLC9A5, SLCO2A1, SLCO5A1, SMAD9, SMARCA1, SMCHD1, SNAI2, SNCA, SNCAIP, SNTB1, SOBP, SORL1, SOSTDC1, SOWAHC, SOX2, SOX5, SOX9, SP6, SP8, SPARC,
SPINK1, SPOCK3, SPRR2D, SPRY4, SSTR2, ST3GAL6, ST6GALNAC5, STARD4, STARD9, STRIP2, STXBP5L, STXBP6, SV2B, SVEP1, SYBU, SYNPR, SYPL2, SYT12, TAAR6, TAAR8, TAAR9, TACR1, TAFA2, TBC1D8B, TBX10,
TCEAL2, TCF21, TDRD10, TEKT1, TENM4, TFG, TFPI2, TGFB2, THSD1, THSD7A, TLE4, TLL1, TMCC2, TMEM100, TMEM108, TMEM132B, TMEM158, TMEM233, TMEM266, TMEM38B, TMEM47, TMEM74, TMEM94, TMOD1, TMOD2,
TMSB15A, TNC, TNFAIP3, TNFRSF11A, TNFRSF19, TNFSF4, TNFSF8, TNIK, TOR2A, TOX3, TPH2, TRA2B, TRABD2A, TRHDE, TRIB2, TRIM36, TRPC4, TSHR, TSLP, TSPAN3, TSPAN5, TSPEAR, TTC29, TXNRD1, UBE2QL1,
UMODL1, UMODL1-AS1, UNC5B, UNC5C, VCAN, VGLL2, VGLL3, WIF1, WIPF1, WNT11, WNT6, WRN, XAGE5, XCL1, ZBTB16, ZBTB18, ZC3H13, ZCCHC12, ZDHHC2, ZEB2, ZEB2-AS1, ZFPM2, ZNF385A, ZNF385B, ZNF462,
ZNF595, ZNF608, ZNF718, ZNF804A, ZNF804B, ZNF827
